MP_ABNORMAL_ADAPTIVE_IMMUNITY
Mus musculus, MSigDB 2026.2.Mm, Mammalian Phenotype Ontology

anomaly in the function of the response of antigen-specific lymphocytes to antigen, including the development of immunological memory

Exact source: MP:0002420

Members (1474):
Tbk1, Snx8, Ifnb1, Grhl3, S1pr3, Sh2d3c, Pim1, Wdr1, Tg, Sh3bp2, Flt1, Clnk, Mr1, Cav1, Gpr55, Birc2, Hmgn5, Atm, Ifngr2, Cd40, Tnfrsf13c, Sstr4, Elane, Csf2ra, Cybb,
Csf1r, Bst1, 1700016L21Rik, Rhbdf2, Fam3d, Ahr, Havcr1, Gpr31b, Rc3h1, Tlr2, Rabggta, Cd19, Cd22, Ppara, Mapkapk2, Appl1, Ly6a, Tmem268, Cd72, Pglyrp2, Klra17, Spred1, Il10, Snx10, Crtam,
Rasa4, Arg1, Icam2, Card11, Exph5, Zbtb32, Fgl2, Dusp11, Nudcd3, Hck, Dusp4, Jph4, Esr1, Neil3, Suco, Plekhm1, Susd4, Ccl28, Nek7, Nos3, Hpse, Qprt, Ncf4, Sdc1, Sesn1,
Sfn, Slc29a3, Ikzf1, Plgrkt, Selp, Rev1, Galc, C3ar1, Mmp12, Padi4, Icosl, Slc2a6, Map3k8, Tent5c, Il23r, Gadd45b, Igha, Hax1, Cd180, Panx1, Prelp, Slc40a1, Snrnp40, Lect2, Hnrnpll,
Pgam5, Ctnnb1, Smad7, Birc6, Nfkb2, Cd209d, Hgsnat, Ica1, Mcpt4, Mcoln1, Ms4a4a, Sbno2, Gulp1, Clcn3, N4bp1, Prf1, Dbr1, Chst3, Cd276, Cttn, Map3k14, Il7r, Pnliprp2, Clec4n, F3,
Il20rb, H2-T23, Gna11, Pla2g2d, Mbtps1, Prps2, E2f2, Ptges, Clec4a2, Bcl10, Dcstamp, Tnfaip3, Fastk, Rubcn, Plaur, Ptafr, Ddit3, Il13ra1, Gimap4, Naxd, Dock8, Ido2, Themis, Ccr5, Pld2,
Parl, Esm1, Pparg, Plg, Casp4, Cr2, Avpr1a, Fam210b, Mmp28, Hspb1, Card9, Oca2, Rasgrp3, Rab13, Ighm, Itgb2, Fcrlb, Hexb, Bloc1s6, Egr1, Ggta1, Rgs1, Pttg1, Ccl1, Lep,
Ksr1, Hrh1, Il2ra, Pgf, Sigirr, Cst7, Mog, Dusp10, Gfi1, Rad50, Sppl2a, Spib, Fcmr, Arhgap45, Sema3a, H2ax, Cabin1, C3, Clptm1l, Tpp2, Fblim1, Hsd17b11, Rasgrp1, Cd1d1, Nfatc2,
Tgm2, Pla2g3, Mir511, Foxq1, Nfil3, Col1a1, Itfg2, Il4ra, Rnf8, Braf, Usp4, Smpd1, Ltb, Bub1b, Il17b, Pvr, Il15, Mmp24, Tslp, Mbl1, Cdkn1a, Znfx1, Zscan10, Mep1a, Pdlim2,
Prdx1, Plxna1, Ubd, Cd3e, Dtnbp1, Rag2, Mta2, Lpar4, Mcam, Cmah, Mtss1, Serpinb1a, Slamf9, Slc30a2, Lpar2, S100a4, Trim21, Tnfrsf9, Flg, Zc3h12a, Hivep3, Cacnb3, Tnfrsf18, Trp53bp2, Vdr,
Mcph1, C1qtnf6, Ctsk, Rhoh, Cd226, Cd2ap, Mir125a, Adora2b, Npy1r, Stk17b, Mex3b, Rarres1, Mcl1, Mst1r, Cyth2, Ss18l1, Tlr3, Atp11c, Rras, Npc2, Akr1a1, Marco, Dmtf1, Mmp7, Cdk6,
Sash3, Copg1, Il12rb1, Tox, Il2rg, Mavs, Retnla, H2-M3, Stxbp2, Il25, Lcp1, Il21, Rif1, Cd4, Zc3h12c, Matr3, Lgals2, Btk, Gcnt1, Rxfp2, Fes, Jmjd6, Gpnmb, Vim, Ccrl2,
Rpl22, Mir155, Tnfrsf11a, Arhgdib, Arid3a, Dclre1c, Ifnar2, Metrnl, Mir33, Fcer1a, Mapk3, Diaph1, Ppm1d, Abcb1a, Rasgrp4, Mfsd2b, Aire, Dusp1, Thrb, Adcy9, Bcl3, Ptprc, Rgs16, Gpr84, Nsmaf,
Zup1, Nhej1, Btla, Tm4sf19, Pi4ka, Ptx3, Ube2n, Chrna4, Itk, Parp1, Rgs3, Xrcc6, Il12rb2, Lyn, Bad, Slamf6, Tia1, Sucnr1, Pms2, Plet1, Map3k4, Ccr2, Rgcc, Il1r2, Tgfb2,
Ptger1, Camk2g, Map4k5, Ormdl3, Bag4, Trpv2, Clpp, Tcirg1, Gpr183, Gkn2, Trip10, Traf4, Inca1, Nbr1, Nlrp3, Lgmn, Ddx46, Ctla4, Cry2, Dusp5, Ltc4s, Ticam1, Runx3, Cd151, C5ar1,
Cyp7b1, Fasl, Faim, Plau, Cd93, Ackr4, Itga4, Pfdn1, Ero1a, Casp9, Pctp, Csf2rb, Tbc1d10c, Cd5, Lsp1, Mospd2, Srr, Rc3h2, Fyn, Sectm1a, Rps27l, Il6, Rap1a, Chuk, Ppbp,
Bmal1, Cd209a, Ptger3, Fli1, Rorc, Socs1, Satb1, Ifngr1, Tmem178, Cd74, G6pc3, Mdm4, Gm36723, Ifit1, Hpgds, Ikzf4, Arhgef5, Xbp1, Suv39h1, Pcgf2, Fads2, Pstpip1, Il36g, Tirap, Tagln2,
Tapbp, Asxl1, E2f1, Traf3, Dusp2, Cd8b1, Il20, Samsn1, Pmepa1, Tnip1, Mdk, Rfx5, Tnfsf4, Il17rb, Pip5k1b, Clec1a, Aim2, Hrh4, Pcna, Litaf, Gpr132, Il18r1, Hnrnpd, Ptgdr2, Immp2l,
Dok2, Cd47, Sema4a, Cd177, Tub, Itgb7, Nrp1, Foxp1, Cyp11a1, Elmo1, Abl1, Tarm1, Ier3, Ctsc, Dbnl, Micu1, Il27, Cd83, B4gat1, Mmp25, Usp12, Ccr3, Zfp574, Prkd2, Xcr1,
Blnk, Mlh1, Chrnb2, Ccl5, Nf1, Fam76b, Tspan32, Tnfrsf25, Il31ra, Was, Tnfsf10, Cd163, Cimap2, Ifng, Fut7, Rsad2, St14, Hdac6, Stat4, Psmb8, Apoe, Otud7b, Sting1, Shld1, Nceh1,
Prex1, Rel, Cnmd, B3gnt5, Slc48a1, Akap13, Bcl11b, Adora3, Cd81, Tap2, Il12a, Dok1, Esam, Bloc1s3, Mvk, Vamp8, Ms4a2, Havcr2, Mitf, Rela, Mapk8, Nr3c1, Fpr1, Tmem106a, Stim1,
Plcb2, Mmp3, Mertk, St6gal1, Abca1, B4galt1, Coro1a, Il1r1, Notch1, Elf4, Mtor, Pip4k2c, Ccl3, Rgs13, Rassf5, Glg1, Gnai3, Psme2, Clec4b1, Mpo, Glb1, Urah, Skap1, Cxcl9, Tbp,
Bcl2l1, Cd53, Chrm1, Pacsin1, Cd86, Casp2, Gramd4, Mgat5, Rac2, Lyst, Nfatc2ip, Asf1b, Ano5, Ntan1, Sell, Fscn1, Arhgap15, Icos, Fcrla, Arih2, Msn, Fam72a, Stx3, Gimap5, Nr1h2,
Abcc1, Pole3, Rag1, Clcn7, P2rx4, Ighg1, Bmi1, Ccnd3, Dock3, Atp7b, Slc37a4, Tlr8, G6pc2, Nfkbie, Rhbdd3, Cbx5, Cd200, Riox2, Gpr15, Dusp22, Ptger2, Npc1, Fcgr2b, Ahnak, Abhd16a,
Lmbr1l, Dusp14, Mpz, Man2a1, Prkdc, Ptgs2, Mmd, Tap1, Gpr101, Acp5, Cdh5, Mmp14, Prss57, Gab2, Btn2a2, Nlrp10, Btbd8, Tnfrsf4, Nlrp6, Lilrb4a, Nckap1l, Mcoln2, Rnasel, Il1b, Arhgef1,
Sh3pxd2b, Il17a, Ptges2, Batf3, Dck, Nfkbia, Map3k2, Tbx21, Trpm7, Nme2, Spp1, Nlrc4, Il1rl2, Ifitm1, Fcgrt, Runx1, Pgap3, Irf2, Nos1, Dock10, Atp6v1h, Ptger4, Lta, Bcl2, Xcl1,
Blm, Nipal3, Sarm1, Bcl2l11, Mdc1, Vps54, Dgkz, F11r, Rnf168, Ltb4r1, Rcan1, Ninj1, Cd70, Mlkl, Ptpn6, Siglecf, Cd36, Serpina3g, Tpsb2, Ucp2, Efs, Gpr174, Retnlb, Edil3, Fosl2,
Stk4, Jak1, Crh, Spic, Klrb1b, Mtmr4, St3gal4, Cx3cr1, Bbc3, Mapk14, Traf3ip2, Pik3cd, Cyp4v3, Pik3cg, Il12b, Tlr12, Ccl11, Hsp90aa1, Ripk2, Kctd9, Azi2, Hells, Cgas, Rigi, Fus,
Aplf, Pilra, Grap, Foxp3, Chi3l1, Ptpn13, Spn, Ccr7, Pde4d, Zfp760, Rasgrp2, Dennd1b, Adgre1, Il4, Tnfsf15, Pecam1, Idua, Rab20, Selenok, Map2k6, H2-D1, Zc3h12d, Clec4d, Pnp, Nfkbid,
Nfkbiz, Reg3g, Skil, Tnk2, Ighg2c, Ncr1, Relb, Igll1, Limd1, Tnfrsf1a, Il17f, Ighe, Myo1g, Bcl6b, Peli3, Nlrx1, Dhx58, Foxo6, Sox13, Anxa5, Trem2, Nod2, Xpa, Gadd45a, Stat1,
Ndrg2, Cmklr1, Cd96, Rnf128, Il15ra, Kcnk13, Cyrib, Gsdmd, Sftpd, Sirpa, Slpi, Bbs4, Setd4, Laptm5, Sgms2, S100a9, Cd3g, Pkn1, Mst1, Tmem102, Lat2, Plat, Ftx, Galnt1, Itgad,
Ikbkb, Klrk1, Hmgxb4, Csf3r, Zfp36, Il13, Mrgprb2, Mfsd2a, Atf3, Siglech, Irf7, Ung, Il18, Ifih1, Igkc, Psmb11, Cd207, Grk6, Gadd45g, Gzmb, Cd247, Arrb2, Clec7a, Sema4d, Sqstm1,
Trpm2, Ppt1, Il1rl1, Stk24, Lif, Psmb10, Fpr2, Tnfrsf11b, Gmfg, Tradd, Ifnar1, F2rl1, Cacna2d3, Il5, Il27ra, Rnf20, Cd82, Enpp3, Cxcl5, Fcer2a, Sh2d1b2, Spta1, Kit, Lbp, Apol7c,
Ms4a1, Lta4h, Mefv, Fcer1g, Pvrig, Cops6, Hcst, Polq, Gbp2b, Colgalt2, Pdia6, Pknox1, Atg16l1, Ptpn22, Dapp1, Ighd, Smc6, Phex, Il10ra, H2-Ab1, Zbtb46, Lax1, Jund, Mapk9, Peli2,
Myo9b, Clic4, Entpd1, Clec4f, Pik3ap1, Spns2, Nkx2-3, Dnmt3b, Il18bp, Cd244a, Lcn2, Oxsr1, Lpar6, Rsph9, Gcnt3, Ndfip1, Csf1, Mcemp1, Cd8a, Cdh17, Arhgef4, Slc37a2, Peli1, Tlr5, Sharpin,
Ccr6, Trim35, Ing1, Aicda, Pcare, Cxcl13, Bhlhe40, Klre1, Pdcd1, Primpol, Mir150, Rcc1l, Itgb3, Cd300lf, Sgpl1, Npffr2, Fkbp11, Il9r, Cnn2, Tbxa2r, Polb, Stk10, Pde4b, Prkcd, Cd99l2,
Rabgef1, Bmf, Cfh, Dock11, Orai2, Klhl6, Pdcd1lg2, Tnf, Erap1, Gpr15lg, Cyld, Crlf2, Scarf1, Hoxc4, Gja1, Tacr1, Hps1, Niban3, Mre11a, Il16, Lepr, Zdhhc9, Olah, Lpxn, Irak3,
Gnptab, Cspg4, Tlr1, Tlr4, Bmpr2, Ccl17, Rnase2a, Ccdc86, Flt3l, Cyren, Mir148a, Cyp19a1, Prtn3, Slamf8, Pld4, Tusc2, Msh6, Tnfrsf14, Gpsm3, Chst2, Il6ra, Ctss, C9orf72, Nfat5, Jak3,
Cadm1, Tmem79, Ly86, St3gal2, Gabpb2, Ptgdr, Selplg, Cma1, Twsg1, Cd302, Cish, Ccr10, Chst4, Ifi30, Pik3r1, Wipf1, Gpr68, Cd84, Mxi1, Mfsd6, Copa, Mycl, Stard7, Vsir, Ercc6l2,
Itgax, Tnip2, Ndst2, Cd300c2, Mme, Csf2, Atf2, Thra, Ebf1, Ptpn9, H2-DMa, Cd79a, Ms4a7, Lag3, Trpm4, Bcr, Nedd4, Marchf1, Cd27, Nlrp12, Icam1, Ash1l, Ciita, Cxcr3, Son,
Siglecg, Tigit, Cd274, St3gal6, Cd209b, Hr, Xrcc5, Pon2, Nlrp1b, Cxcr4, Rragc, Cd37, Klra8, Lrrk1, Prkcb, S1pr1, Trim27, Socs4, Inpp5d, Nlrc5, Il17ra, Gzma, Exo1, Pomt1, Col17a1,
P2rx7, Irak2, Uxs1, Ptn, Dtx1, Hsh2d, Muc5b, Cd79b, Pram1, Morrbid, Cd69, Rgs2, Fgfr3, B3gnt2, 5730403I07Rik, Arhgef2, Sirt1, Clec9a, Hcls1, Fyb1, Lair1, Rab27a, Ido1, Alox5ap, Fos,
Serpinb9, Ly96, Ncf1, Dok3, Sit1, Ly75, Mysm1, Unc93b1, Cuedc2, Vsig4, Cdkn2c, Adam17, Rxra, Vipr2, Lrba, Nr4a1, Zbtb7b, Cd44, Ccr1, St6galnac2, Tcf7, Cebpb, Flot1, Traf5, Eif2b5,
Eif2ak2, Sbsn, Thbd, Bach2, Clta, Mxd1, Ncoa3, Map4k3, Fas, Plcg2, Pstpip2, Cbl, Ripk1, Dsg3, Mir142, Myo1f, Sertad2, Ets1, Tax1bp1, Mir21a, Pla2g10, Mag, Capn1, Ppp3ca, Lck,
Cacnb4, Lgals9, Pawr, Man2c1, Prph2, Mir223, Pycard, Sh2b2, Lig4, Tnfsf13, Gnai2, Tyrobp, Acsl6, Il3, Plac8, Plcl2, Mbd2, Sh2d1a, Usp15, Il34, Kprp, Mybl1, Slc35c1, Cd80, Pirb,
Mmp9, Lat, Pik3c2a, Madcam1, Il13ra2, Apobec3, Mtdh, Cebpe, Marcksl1, Zap70, Pik3r5, Lcp2, Sphk2, Malt1, Padi2, Rora, Agk, Ephb6, Ffar2, Milr1, Trp73, Prkcq, Foxo3, Anpep, Tnfsf9,
Cysltr2, Flt3, Jchain, Rab43, Gbp5, Unc13d, Abraxas2, Ppp1r18, Def6, Cysltr1, Nup210, Vav1, Cyba, Itga6, Irs1, Cxcr2, Farp2, Cd48, Alox5, Polm, Rev3l, Stat5b, Cd14, Gsn, Dll1,
Mdm2, Stk38, C1qtnf3, Mmp19, Map2k3, Tnfaip8l2, Elf1, Stub1, Arhgef6, Rap1gds1, Slfn2, Rftn1, Rock1, Stat3, Pak1, Kdm6b, Gimap1, Tnfrsf21, Mir146, Ccdc171, Blk, Smad3, Il2, Ptk2b, Magt1,
Id3, Trib3, Ctse, Pla2g5, Tnfrsf13b, Zfp467, Chrna7, Cd40lg, Tank, Gpr65, Tnfsf13b, Jdp2, Ptpre, Siglece, Cd28, Ube2s, Vav2, Il5ra, Rhog, Tespa1, Aqp4, Pla2g15, Orai1, Tdrd3, Mpp1,
Itln1, Cd38, Cd68, Dock2, Plec, Skap2, Bcl2a1a, Traf1, Nod1, Psap, Trex1, Kmt2e, Il23a, Gba1, Cd6, Bbx, Il33, Il21r, Ythdf3, Dlk1, S1pr5, Hsd17b14, Rab44, Ruvbl2, Cnpy3,
Myd88, Prcd, Nfe2l2, Lrch1, Timd4, Ptprcap, Cx3cl1, Cln3, Kcnn4, Plekho2, Sele, Tnfsf14, Tsc22d3, Carmil2, Dkk3, Slc33a1, Prkce, Ctsl, Bank1, Il2rb, Mfge8, Eef1a2, Slc4a2, Ccr4, Klf13,
Ccbe1, Msr1, Plpp6, Pou2af1, Sh2b3, Ifit2, Fgg, Bcat1, B2m, Trim30a, Relt, Naaa, Stat5a, Lacc1, Birc3, Stat6, Il6st, Dhrs4, Rras2, Prkch, Wwox, Mgat5b, Cd59a, Cxcl12, Cxcr5,
Clec4e, Serpinb3a, Ebag9, Ebi3, Eif2ak4, Arl4d, Stx11, Cxcl10, Mir27a, Cebpg, Socs2, Tyk2, Ercc1, Yod1, Terc, Angptl2, P2ry6, Arhgap25, Traf2, Sh2d2a, Sh2d1b1, Nedd9, Adipoq, Ro60, Nup98,
Tcf4, Tlr9, Ccn3, Nectin4, Gapt, Ch25h, Nlrp1a, Irf8, Tle4, Tmem219, Fcgr1, Nfatc1, Lrrc8a, Tob2, Trim8, Clec12a, Pax5, Gpa33, Lrfn2, Ltbr, Git2, Rnf19b, Ikzf3, Tlr7, Actn4,
Csf3, Xaf1, Impdh1, Prap1, Zfp318, Map4k1, Ccl22, Hvcn1, Gon4l, Mfng, Fnip1, Anxa1, Pou2f2, Crtc1, Siglec1, Ada, Fbn1, Ppia, Bclaf1, Ptgds, Ltb4r2, Gab3, Cpa3, Clcn2, Scgb1a1,
Slfn9, Dsg4, Fcgr3, Itpkb, Trp53, Fcamr, Slc7a11, Gt(ROSA)26Sor, Aoc3, Gpr34, Irf1, Itgal, Klra1, Syk, Irf5, Cd7, Bhlhe41, St8sia1, H2-Aa, Swap70, Tmem234, Lbr, Batf, Irf4, Cd200r1,
Marchf7, Cdkn1b, H2-Oa, Ppp3cb, Evl, Tnfrsf1b, Mbp, Nfkb1, Adcyap1, Ly9, Txnip, Cytip, Tlr6, Itgam, Msh2, Cblb, Foxn1, Agtpbp1, Cnr2, S1pr2, Trp53bp1, Tff2, Trim40, Bcl6, Zeb1,
Mrc1, Spi1, Myc, Apba3, Irak4, Lama2, Polh, Pik3r6, Sytl1, Cd300a, Slamf1, Npr1, Zdhhc2, Fut4, Pglyrp1, Pitx3, Slamf7, Brcc3, Acod1, Il18rap, Ip6k2, Grn, Traf6, Pim2, Slc1a5,
Adgrg3, Ccdc88b, Ecm1, Sema4b, Glt8d2, Parp14, Pten, Efhd2, Nos2, Capg, Lgals3, Rbm4, Adrb2, Abcg1, Perp, Zfyve16, Sac3d1, Pigr, Tmem109, Casp3, AA467197, Mark2, Pla2g4a, Ccl2
